Organism: Caenorhabditis elegans
Source: Alliance of Genome Resources curated wild-type expression

Genes expressed here (34):
- acr-5 (Acetylcholine receptor subunit alpha-type acr-5): (Nematoda Life Stage, in situ reporter) PMID:33378642
- ceh-21 (Homeobox protein ceh-21): (L4 larva Ce, in situ reporter) PMID:32814896
- acr-2 (Acetylcholine receptor subunit beta-type acr-2): (Nematoda Life Stage, in situ reporter) PMID:33378642
- cnd-1 (Neurogenic differentiation factor 1): (Nematoda Life Stage, in situ reporter) PMID:32601060
- ace-2 (Carboxylic ester hydrolase): (Nematoda Life Stage, in situ reporter) PMID:26705699
- vab-7 (Homeobox protein vab-7): (L4 larva Ce, expression assay) PMID:32814896; (Nematoda Life Stage, immunohistochemistry) PMID:11861469
- hum-2 (Dilute domain-containing protein;Myosin motor domain-containing protein): (larva Ce, in situ reporter) PMID:28677525; (adult Ce, in situ reporter) PMID:28677525
- exc-7 (RRM domain-containing protein): (newly molted young adult hermaphrodite Ce, expression assay) PMID:32550450
- ceh-89 (Homeodomain-only protein): (L4 larva Ce, expression assay) PMID:32814896
- ceh-48 (One cut domain family member): (L4 larva Ce, in situ reporter) PMID:32814896
- ceh-39 (Homeobox protein ceh-39): (L4 larva Ce, in situ reporter) PMID:32814896
- zfh-2 (Zinc Finger and Homeobox;Zinc finger homeobox protein 4;Zinc finger protein): (L4 larva Ce, expression assay) PMID:32814896
- vab-3 (Paired box protein 6 homolog): (L4 larva Ce, in situ reporter) PMID:32814896
- unc-62 (Homeobox protein unc-62): (L4 larva Ce, in situ reporter) PMID:32814896
- ceh-74 (Homeobox domain-containing protein): (L4 larva Ce, in situ reporter) PMID:32814896
- ceh-82 (Homeobox domain-containing protein): (L4 larva Ce, in situ reporter) PMID:32814896
- flp-3 (TPLGTMRF-amide): (dauer larva Ce, in situ reporter) PMID:33378642
- unc-17 (Vesicular acetylcholine transporter unc-17): (Nematoda Life Stage, in situ reporter) PMID:26705699
- unc-129 (BMP-like protein unc-129): (larva Ce, in situ reporter) PMID:28677525; (Nematoda Life Stage, in situ reporter) PMID:9685266; 1 more
- ceh-18 (Homeobox protein ceh-18;POU domain protein): (L4 larva Ce, in situ reporter) PMID:32814896
- ceh-30 (Homeobox protein ceh-30): (L4 larva Ce, in situ reporter) PMID:32814896
- ceh-100 (Homeobox domain-containing protein): (L4 larva Ce, expression assay) PMID:32814896
- lin-41 (Protein lin-41): (Nematoda Life Stage, expression assay) PMID:35622497
- ceh-88 (Homeobox domain-containing protein): (L4 larva Ce, in situ reporter) PMID:32814896
- unc-8 (Degenerin unc-8): (Nematoda Life Stage, in situ reporter) PMID:33378642
- nsy-7 (Transcription factor nsy-7): (L4 larva Ce, in situ reporter) PMID:32814896
- ceh-20 (Homeobox protein ceh-20): (L4 larva Ce, expression assay) PMID:32814896
- dbl-1 (Protein dbl-1): (Nematoda Life Stage, in situ reporter) PMID:9847238
- ceh-58 (Homeobox domain-containing protein): (L4 larva Ce, expression assay) PMID:32814896
- ceh-38 (Homeobox protein ceh-38;One cut domain family member): (L4 larva Ce, in situ reporter) PMID:32814896
- ceh-41 (Homeobox domain-containing protein): (L4 larva Ce, in situ reporter) PMID:32814896
- cfi-1 (AT-rich interactive domain-containing protein cfi-1): (Nematoda Life Stage, in situ reporter) PMID:28677525
- cho-1 (High-affinity choline transporter 1): (Nematoda Life Stage, in situ reporter) PMID:26705699
- ceh-44 (Homeobox protein cut-like ceh-44): (L4 larva Ce, expression assay) PMID:32814896

Structure: DB1
Ventral cord motor neurons, innervate dorsal muscles
Identifier: WBbt:0004846
Parent terms: is a DB neuron; is a retrovesicular ganglion neuron
